Transcription factor: CUX1 (cut like homeobox 1)
Organism: Homo sapiens
Source: ChEA3, ReMap ChIP-seq library
Content: genes near the strongest ChIP-seq peaks of the factor, merged over experiments

Putative targets (1453):
CIRBP, MIDN, CIRBP-AS1, FAM174C, NEAT1, ATP5F1D, MIR612, MIR6787, LINC01977, CBARP, CBX4, SLC16A3, FASN, SLC2A4RG, LIME1, P4HB, TCEA2, SOX18, EFNA2, CEBPB, ID1, CEBPB-AS1, LINC01273, PIM3, MIR3193,
ARHGDIA, RPS21, MIR6821, OGFR-AS1, OGFR, NOTUM, ASPSCR1, MILIP, MAFG, CD7, MIR6813, MRGBP, PLCD3, COL9A3, ACBD4, ERCC1, PYCR1, DUSP1, HEXIM1, FOSB, CABLES2, MYADML2, RGS19, SIRT7, RNU6-384P,
OPRL1, LAMA5, NPB, EXOC3L1, E2F4, MATCAP1, CBX8, GALK1, CSNK1D, SECTM1, MIR21, PCYT2, NHERF1, MIR3615, ALYREF, PPP1R27, ANAPC11, TRIM47, RNU6-450P, LRRC45, PARD6B, PIEZO1, CENPX, IER2, STX10,
MCRIP1, SRMS, FNDC11, PEDS1, ELMO3, PEDS1-UBE2V1, TMEM198, CHPF, MIR6775, MIR4738, PPM1N, HM13-AS1, UNK, MIR328, MIR3132, DUS1L, LKAAEAR1, CDT1, TSEN54, PTK6, SPATA2L, H3-3B, LINC01970, CCDC57, CASKIN2,
LLGL2, TUBB3, MIR1302-5, PPP4C, BORCS6, UPK2, BCL9L, LINC01348, KDM6B, PTMA, HEXIM2, NOL3, TRIM41, MIR4638, TRIM65, RAC3, ARFRP1, TMEM107, TRIB3, ZGPAT, MIR1244-1, ALDOA, CYSRT1, RNF224, SPEF1,
APRT, SLC34A3, CENPB, CDC25B, SNORD118, BBC3, VPS9D1-AS1, RNF208, TMEM88, WBP2, RN7SL688P, MIR5189, C20orf204, PER1, RTN2, UCKL1, IRF2BP2, LAMA5-AS1, CCDC9, UCKL1-AS1, FIBP, ADISSP, MC1R, SETD1A, CCDC85B,
VAMP2, RHBDF2, HSP90AB1, TBX6, CYB5D1, JUNB, HSD3B7, DCXR, MIR4492, CTSW, IL40, TUBB4B, HSF4, HSPA1L, MIR5684, ASIC4, HSPA1A, MIR3190, RBCK1, LSM2, APOC3, SLC17A9, NAT9, SLC38A3, SLC38A12,
EFEMP2, ZNF276, HRH3, THOC6, HCFC1R1, MIR3646, VPS9D1, KHK, MAP1LC3B, CLDN6, LINC02288, MIR6883, HM13, CTDSP1, TNFRSF12A, VARS1, MIR26B, JUP, SNAI3, ORAI3, VWA7, ZMYND8, MIR4647, LDLR, APOA1-AS,
OSBPL2, TEX19, TRIM7, ESRP2, TLCD3B, SAPCD1-AS1, MIR6784, PLA2G15, CFL1, ACTG1, APOA4, ZFPM1, MIR647, TLCD1, EMILIN1, RFNG, CLDN9, MRPL38, FBXO31, AURKB, SPAG4, HSPA1B, IRF2BPL, SAPCD1, SMIM5,
INHA, SS18L1, ENO3, PSMA7, PFN1, NEK8, CLIC1, MSH5, MSH5-SAPCD1, ZNF512B, MIR1914, YPEL3, GPS1, HNRNPF, SNAI3-AS1, MIR4758, TRADD, MVD, NRSN2-AS1, EEF2, CXXC5, OST4, TRAF4, HNF4A-AS1, RNU6-850P,
SNORD37, CARHSP1, LINC02166, FBXL8, APOA1, MIR301B, CCDC106, MIR130B, SLC35B2, NRSN2, SLC25A11, RNF167, TNRC18, RBBP8NL, U2AF2, SNHG32, SNORD4B, PRCD, SNORD42A, PRSS8, VASP, CXXC5-AS1, SDF2L1, PRDX2, SNORD48,
MIR6773, NDUFAF8, HCG20, TEPSIN, ABCA7, MUS81, OBSL1, SNORD3J, FSCN2, CNN2, SNORD4A, IRF2BP1, LINC01730, ZNF581, ZNF580, ABALON, NDOR1, TPGS1, TMEM203, GNAT1, FOSL1, AGBL5-IT1, SLCO4A1, CIMIP2A, ZNF213-AS1,
RNU7-14P, TBX2, HS6ST1, HES7, ID2, ID2-AS1, GASAL1, TBX2-AS1, PPDPF, LINC02875, SNORD52, TNFRSF6B, UNC13D, TMC6, DDIT4, SNORD42B, FUS, LINC00659, RN7SL353P, FTH1, RNU6-2, MIR6088, TPRN, TMEM259, PHF23,
KLF6, LSM14B, SNORD96A, P3H4, GABARAP, SPRED2, PRSS36, GMPPA, FKBP10, GNAI2, TOB1, LITAF, ALOXE3, TMC8, MIR6886, PCK1, RPL23A, SLC22A31, DDIT4-AS1, TOB1-AS1, SYNGR2, BCL2L1, CCND1, IER3, DVL2,
BICDL2, C2CD2L, PNPLA2, MIR5787, GP1BA, RPL27, AJUBA, SNORD95, TM7SF2, LINC01270, WDR82, AGBL5-AS1, SAP25, H2AX, DDAH2, HELZ2, GLYCTK, MIR5188, IER3-AS1, IFI35, SNORA52, MIR135A1, MIR22HG, MYADM, TMBIM1,
FLOT1, UBC, PIDD1, FBXL9P, ZNF213, WDR81, RPLP2, RAB34, TMEM208, GSE1, KAT8, PPP1R9B, SEMA4C, NDUFB10, SLC25A10, CDH15, SNORA10, SNORA64, MIR324, DLG4, VAMP5, RPS2, RPL3L, SNHG9, SNORA78,
SLC16A5, BIRC7, MRPL12, GRN, H3C3, STMN3, PCNX3, MAP3K11, RTEL1, SNAI1, RNF151, ANKRD39, BCL3, GLYCTK-AS1, MIR4326, ANKRD23, COL20A1, CDC34, BAK1, STPG3, ZC3H3, H1-2, NR1D1, RNASEH2A, SLC29A1,
MIR22, MIR3196, RN7SKP175, TBL3, RTEL1-TNFRSF6B, PYCARD-AS1, CMIP, PSME1, DAPK3, H2BC3, CRACR2B, CIC, LINC02139, SLC7A6, ZNF784, FITM1, ELP5, LINC00324, DDI2, ACTB, ACADVL, RNU7-179P, SGCA, VIL1, FBXL18,
MALAT1, NANOS3, CTDNEP1, TSEN34, MBOAT7, ARFGAP1, NKAIN4, INAFM1, HS1BP3-IT1, SEC14L5, VEZF1, ZNRF1, MIR3189, BCAR1, NOXO1, GFER, CDK10, CDC42EP1, WDR59, ZNHIT2, MIR4692, PYCARD, MIR4530, ODC1, DPAGT1,
COX4I2, NFKBIE, RPS9, NRL, MIR23A, BCKDK, MSRB1, ABCB6, SDC4, ADRM1, ZFP36, RNU6-147P, MIR27A, HMBS, CYBA, SNORA80B, DCAF11, LINC00336, MIR24-2, SAMD10, PLEKHG2, LINC02138, ABCC3, FOXA3, LINC01354,
ATF4, AP5S1, STPG3-AS1, MAZ, EMC9, HDAC5, TLCD2, CCDC116, MADCAM1, RNU6-927P, SYMPK, DLX2, RN7SL126P, CD151, PPIL2, VEGFA, DLX2-DT, ERLN, GDF15, LTO1, CYB561, RACK1, MIR6785, ZNF217, SYNGR3,
NR2F6, EIF1, CPNE7, OSGIN1, SMARCD2, ARAP1, RNF166, SPAG7, CTU2, MKNK2, ERF, RNF181, CGREF1, PRAP1, HLA-DMA, SNORD68, GID8, MIR7703, STARD10, PRPF6, BRD2, PRRT2, ZNF598, GPRC5C, CATSPERH,
NPW, VPS51, LINC01962, DIDO1, NECAB3, NELFB, FBXO24, RNF114, RPL13, B3GNT9, YIF1A, BAHCC1, CETP, DLX1, MYMX, CENPT, LCAT, PPL, TAF4, LINC00184, NUTF2, H1-0, ARHGEF16, INO80B, INO80B-WBP1,
ARMC7, CNIH2, ARID3A, SLC7A5, ZNF775, RN7SL219P, YDJC, SOX12, VAMP8, TMEM167B, GZMM, GGCX, MTG2, RTKN, MIR661, ALG12, RNF31, AHCY, MIR6864, PIGO, ISG15, MIR3195, RNU6-131P, ACTL10, CNP,
FUOM, ACOX1, TEN1-CDK3, TEN1, PELATON, C9orf50, VPS28, FTSJ3, SEPTIN9, GREP1, PSME2, AGBL5, PRKCG, MIR6865, MLLT11, MTSS2, SERPINE1, C1orf56, MRPL49, CDK3, TBC1D14, PER2, UTS2R, GSDMD, BMF,
HES4, CRELD2, ZFP36L1, GCAT, AP3D1, RNA5SP440, MSL1, RGL2, DOT1L, STOML2, LRCH4, COX19, THAP11, MIR4690, FAU, WBP1, LINC00304, H2AC4, ZBTB45, YTHDF1, CISD3, CUX1, HNRNPA3, MMP25, MIR4444-1,
ECH1, LY6G6C, SIPA1, ISYNA1, NUDT8, TMEM151A, SPHK1, USP39, PRPSAP1, RN7SL525P, VAT1, SLC25A39, TRIM28, SLC11A1, STX1B, REEP6, PCSK4, NTMT1, ZFPL1, EFNA1, SNORD83B, RND2, CDCA5, FBXL19-AS1, ATG9A,
ANKZF1, BCAS4, FBXL19, PRR14, RIPOR3, CEP131, TMEM150A, MHENCR, PRR15L, SCARNA2, TMEM151B, PSMB10, H3C2, ABHD1, PAGR1, SEPTIN1, RNY3, PSMC5, GMEB2, MIR6786, HSPB1, BMF-AS1, VPS72, LRRC23, MIR6893,
ETFB, LRRC25, FOS, SERTAD3, ENO2, MIR4316, HROB, SPATA2, TAPBP, SULF2, MIR8085, SPSB2, LINC01271, ZNF771, EPN1, MAF1, SREBF1, SLC3A2, CRIP1, TEDC1, SNHG1, SLC50A1, CALY, DEF8, SNORD25,
CSNK2B, SNORD26, TONSL-AS1, SNORD27, SNORD28, ATXN1, SPATA20, PIP5K1A, MIEN1, PCBP1-AS1, SUPT4H1, GRB7, SNORD83A, SLC25A22, SLCO4A1-AS1, FDXR, SNORD30, ZC3H10, GPANK1, ESYT1, TMC4, PPP1R35, C19orf25, RNY1, FBRS,
CYC1, AHNAK, E2F1, C20orf144, C6orf47, SNORD22, RPL41, PROC, SAMD14, MIR4740, APOB, LASP1, HJV, NACC1, GHET1, SERPINF2, RNU6-497P, GPAA1, CDC42EP4, FAM174B, MPIG6B, KIF22, TUBB, REPIN1, SLC9A5,
VKORC1, MIR6513, LINC01220, PTPRH, PROCA1, PA2G4, C6orf47-AS1, PANO1, CYP2W1, EDC4, ZNF778, ZNF865, RPL18, SPHK2, MIR6834, TRMT1, ITPA, CD300A, CLDND2, ESYT2, CTRL, OAZ1, MIR6847, CBX2, RN7SL473P,
JSRP1, FTL, MIR6747, DENND4A, HMGA1, TPI1, ZBTB22, PPRC1, MIR4728, MOGS, MIR6807, HYAL2, S100P, WDR46, FOXA2, SYS1, DPEP1, SLC39A4, DDRGK1, DHRS2, PFDN6, PCBP1, DPP9, EXOSC4, MIR6835,
CAPN10-DT, CAPN10, USP3, LY6G5B, SLC27A5, PLEC, EEF1G, MIR1208, RNASE4, MIR4321, BAIAP2, ANG, MIR5093, WDR97, CLDN7, FAM171A2, TONSL, BAIAP2-DT, MDC1, CDK5RAP3, LINC02481, COL18A1-AS1, SACK1E, RAB1B, CEBPA-DT,
PIM1, TMEM214, CEBPA, PCGF2, TUSC2, SHARPIN, RN7SL2, MIR152, MIR4726, GRIN3B, LY6G6D, TRERNA1, DPM3, POLR2L, ARHGAP45, ATN1, RPS19BP1, WDR74, RNU2-2, FAAP20, RN7SL600P, WDR18, COPZ2, MARCHF10, BHLHE40-AS1,
BPIFB2, HSD11B2, GPT, MVP, MIR639, MIR4722, DBP, ZNF487, LY6G6E, RNU6-563P, DNAJB1, MIR645, ZFAND2B, MIR6873, FIZ1, MIR145, TSPAN4, MIR4257, LDB1, H4C2, AMH, SYS1-DBNDD2, MYO15B, FGL1, CACNA1G,
BHLHE40, COASY, GFUS, MYPOP, ATP9A, LZTS2, BAG6, TBX10, DLGAP1-AS2, DEAF1, CAPN15, SLC4A11, APOM, NHERF2, RHOF, KISS1R, LINC00235, MIR5587, ZNF524, DLGAP1-AS1, MIEF1, MBD6, FGFR3, SMIM29, DDIT3,
VPS11, MGRN1, EEF1A2, NOL4L-DT, SLC12A4, ZCWPW1, CHMP2A, SLC33A2, SERPINA3, LINC00261, LINC00880, TPD52L2, ORMDL3, MEPCE, LINC01089, FOXO3, LY6G6F, TCAP, ZNF689, SRSF1, CACNA1G-AS1, SUN5, ABHD16A, EPOP, PDXP,
C12orf57, MIR143, SNORD43, RNU7-1, SETD1B, GSK3A, TBC1D16, MLLT6, SNORA80C, ZMIZ1-AS1, MRFAP1L1, CCDC40, MRPS23, CDC42SE1, PKMYT1, HSD17B1, MIRLET7G, SEZ6L2, PRMT1, ADAMTSL4, LGALS3BP, GABPB2, ASPHD1, ZFP36L2, ZMIZ1,
TECR, NIT1, PFDN2, MIR616, MIR4783, MIR4646, COL18A1-AS2, MLLT10, MIR4734, CNPY4, PACSIN3, FOXQ1, SLURP1, TAF6, RN7SL3, SPIRE2, RUNDC1, MYC, RN7SL66P, PTGES3L-AARSD1, MAT2A, LY6G5C, MLX, DNAJC22, PTPN6,
MBLAC1, PYCR3, PNMT, PTGES3L, CPSF1, AGRN, DYNC2I1, EEF2K, MIR637, SSBP4, NEMF, H2BC5, UBALD1, AP4M1, CRMA, MIR1-1, MCM7, RNA5SP448, SNHG25, PSMB3, RMI2, NPBWR2, MIR6791, SNORD104, IRF3,
CCN2, MIR1-1HG, LINC01126, SNORA50C, TAF13, MIR4489, SKIDA1, CASC11, KLHDC9, PCM1, FANCG, GPR108, DEDD, CEP95, RNU6-993P, RNY4, TRIP10, PRSS53, GRIN2C, UBE2V1, SRXN1, OCEL1, H1-4, BCL2L12, BNIPL,
IBA57, BLVRB, IBA57-DT, SPG7, ATXN7L3, RPL3, TXNIP, SAPCD2, SPACA4, ANKRD11, SIX5, BLOC1S4, ASH2L, LINC01762, TFAP4, SPACDR, ADAMTSL4-AS1, AGPAT1, TMEM86B, RNF5, CHRNA4, AOC2, NKG7, TRIM72, EXOC3L4,
MIR3176, SLC2A4, PHF13, TMEM184A, ABHD16B, RN7SL121P, FRMD8, PHF1, FANCA, TFR2, SPTBN4, CLCF1, MMP9, ADGRG1, LINC00311, MED29, UBTF, BEST2, RASSF1-AS1, GAB2, LINC01012, ZDHHC1, FOXF2-DT, MIR6751, FHOD1,
ZNF668, MIR6833, ZNF646, PAF1, KCNK7, RNA5SP383, DDX5, C3, BECN1, NT5C, NFKBIA, IFI30, RN7SKP271, SCARB1, AOC3, KRT19, PCK2, C1QL4, COL18A1, DAXX, HYAL1, MIR181C, SNX33, DCTPP1, KLHL21,
NFE2L1, MIR6782, GREB1, MIR133A2, THEM6, EPN3, VAV2, DM1-AS, PNPO, MIR181D, AGER, UBE2M, KLF16, MIR6772, SP2-AS1, HNRNPL, DHRS3, PRR29, RIPOR1, EPHA2, NFKBIL1, OGFOD3, LINC01971, ATP6V1G2-DDX39B, MZF1-AS1,
RALGDS, NEU1, HAAO, HEXD, CHKA, HYAL3, RN7SKP239, NAA80, PPP1R13L, POLD4, MIR6804, STX5, HAUS4, PDF, FURIN, WDR90, POLR1G, OSBPL7, IMP3, MRPL53, MIR4707, SURF1, SURF2, PRR29-AS1, MIR941-5,
UAP1L1, PUF60, RNU4-1, MIR5047, MPG, MIR6811, MIR941-4, SNN, NCOA3, KRT18, RHBDF1, MIR6721, MIR3064, MIR941-2, C11orf24, RNU4-2, AP1S1, BSG, RNA5SP84, FAM32A, BAX, R3HDM4, SOCS1, ABHD14B, EEF1D,
MAP2K7, ACY1, MRPL43, ABT1, PBX2, MIR1915HG, ZNF48, ATP6V1G2, MIR1908, TWNK, MIR3944, ZNF692, TUT1, CANT1, GAPDH, PDZD7, SFXN3, PTP4A2, FADS6, TMUB2, LINC01132, PRR19, ZBTB7B, ASB16-AS1, HES1,
MMP25-AS1, GAL3ST2, MIR1915, REXO1, PIK3R2, TIGD5, GAA, MIR106B, ANKMY1, MEIS1-AS3, MEIS1, STARD3, IFFO1, PTBP1, CHASERR, MIR93, PPP1R15B, HS1BP3, MRPL10, LRRC46, KRT8, DAZAP1, EGR1, SALL4, MIR25,
UBAC1, CCNL1, H4C8, STK16, CUTA, EHD1, GLB1L, MIR6745, RUNDC3A-AS1, UQCRHL, IRF9, SNORD36C, CHD9, KRT15, GPS2, RNU6-866P, NEU4, FIMP1, EIF5A, DOC2A, SNORD36A, ZNF503, DNAJC5, GJC2, NAGLU,
SOCS3, ITGB2-AS1, PEAK3, MIR4653, H4C4, MTCL2, OXT, B3GALT4, SNORD36B, ISG20, ADAMTSL5, SPATS2, RN7SL657P, USP5, GSDMB, MIR6843, CDCA3, GADD45GIP1, IFRD2, CIMAP1D, DDX39B, DDX39B-AS1, SSNA1, EGFL8, RN7SL850P,
GAMT, COMMD7, ERN1, MIR499A, CCNL2, ATG4B, THAP4, PCIF1, AVP, C11orf68, C16orf86, DOK4, GDPD3, SNORD24, ZNF503-AS2, ETS2, ANAPC2, MAFK, CARD10, RASSF1, LRRC3C, GLIS2, MRPL20, MCL1, ZFAND3,
MIR192, ENKD1, DRAP1, ADO, ARL16, ECHS1, ATG16L2, MIR194-2, ATOSB, ZNF507, ZMYND10-AS1, AMPD3, TGFBR3L, AKIRIN2, RN7SL156P, SYNGAP1, C2orf68, CLU, CHRNE, POLG2, PLXNB1, NXPH3, MCRIP2, MIR5088, CRIP2,
PAM16, CFB, ILF2, PRR36, TPX2, ZNF205, FAM222A, SLC26A1, PAFAH1B3, RPL7A, MED22, TOB2, GUK1, STX4, MGAT4B, ASB16, METTL26, YBX2, IL17C, MIR7114, SNAPIN, SNORD84, H4C1, LYPD2, ANTKMT,
MIR194-2HG, METRN, MDM2, HGS, MIR6797, VPS4A, RN7SL811P, GLIS2-AS1, HMGN4, LINC01836, H3C4, MAN1B1-DT, PGP, CHTOP, CDKN1A, SQSTM1, NRN1L, SLC12A5, APOA5, BRICD5, MAN1B1, PARD6A, ARFGAP2, AGMAT, ABHD12,
ACD, ANO8, GTPBP3, MFRP, NDUFB6, VCP, GPR35, ABHD14A-ACY1, MIR3188, WDR54, FXYD4, PREB, JUND, BEST1, DAND5, HEXD-IT1, C2orf81, COPS6, SLC12A5-AS1, H2BC6, CUEDC1, ADM, LENEP, CIB3, KPNA6,
PANDAR, PYDC1, RPL13A, MLST8, SIRT4, GPSM3, PSME3, ADAP1, JTB, CD79A, NIP7, SNAPC2, PIAS4, SLC22A7, ENTPD8, H2AC7, AGXT, RN7SL363P, COG8, ARL2, SLC38A2, LENG1, SNORA48, RNPEPL1, BATF2,
ARL2-SNX15, ZNF469, PGAP3
